Organism: Caenorhabditis elegans
Source: Gene Ontology annotations
Aspect: biological process
Evidence codes: IBA biological aspect of ancestor; IDA direct assay; IEA electronic annotation; IMP mutant phenotype

Genes annotated directly (3):
- apd-3 (AP-3 complex subunit delta;AP-3 complex subunit delta domain-containing protein): involved in, IBA
- syd-2 (Liprin-alpha): involved in, IMP PMID:19880746
- unc-104 (Kinesin-like protein unc-104): involved in, IDA PMID:19880746; IMP PMID:25329901; IEA

GO term: anterograde synaptic vesicle transport
The directed movement of synaptic vesicle along axonal microtubules from the cell body to the presynapse.
Identifier: GO:0048490
Synonyms: anterograde axonal transport of synaptic vesicle
Parent terms: is a anterograde axonal transport; is a synaptic vesicle transport along microtubule
